GO term: glycine betaine transport
Species: Escherichia coli K-12
Database: Gene Ontology annotations
Description: The directed movement of glycine betaine, N-trimethylglycine, into, out of or within a cell, or between cells, by means of some agent such as a transporter or pore.
Identifier: GO:0031460
Synonyms: N-trimethylglycine transport
Parent terms: is a amino-acid betaine transport
Aspect: biological process
Evidence codes: IBA biological aspect of ancestor; IDA direct assay; IEA electronic annotation; IMP mutant phenotype; IPI physical interaction; TAS traceable author statement

Genes annotated directly (11):
- emrE (multidrug/betaine/choline efflux transporter EmrE): involved in, IMP PMID:22942246; IBA
- mdtI (multidrug/spermidine efflux pump membrane subunit MdtI): involved in, IBA
- mdtJ (multidrug/spermidine efflux pump membrane subunit MdtJ): involved in, IBA
- osmF (glycine betaine ABC transporter periplasmic binding protein OsmF): acts upstream of or within, IDA PMID:26325238; IPI with glycine betaine PMID:26325238
- proP (osmolyte:H(+) symporter ProP): acts upstream of or within, IDA PMID:3049595
- proV (glycine betaine ABC transporter ATP binding subunit ProV): acts upstream of or within, IDA PMID:23249124; TAS PMID:8011357 | involved in, IDA PMID:23249124; IEA
- proW (glycine betaine ABC transporter membrane subunit ProW): acts upstream of or within, IDA PMID:23249124; TAS PMID:8011357 | involved in, IDA PMID:23249124; IBA; IEA
- proX (glycine betaine ABC transporter periplasmic binding protein ProX): acts upstream of or within, IDA PMID:23249124; TAS PMID:2649479 | involved in, IDA PMID:23249124
- yehW (glycine betaine ABC transporter membrane subunit YehW): acts upstream of or within, IDA PMID:26325238 | involved in, IEA
- yehX (glycine betaine ABC transporter ATP binding subunit YehX): acts upstream of or within, IDA PMID:26325238
- yehY (glycine betaine ABC transporter membrane subunit YehY): acts upstream of or within, IDA PMID:26325238 | involved in, IBA

Complexes and other annotated entities (1):
- Glycine/Proline betaine ABC transporter complex: involved in, IDA PMID:23249124
